phosphatidylinositol lysophospholipase A1 activity
Rattus norvegicus, Gene Ontology annotations

Catalysis of the reaction: a 1-acyl-sn-glycero-3-phospho-(1D-myo-inositol) + H2O = sn-glycero-3-phospho-1D-myo-inositol + a fatty acid + H+.

Identifier: GO:0120561
Synonyms: phosphatidylinositol lysophospholipase A1-type activity
Parent terms: is a lysophospholipase A1 activity
Aspect: molecular function
Evidence codes: IEA electronic annotation

Genes annotated directly (1):
- Abhd12 (abhydrolase domain containing 12, lysophospholipase): enables, IEA
